Organism: Homo sapiens
Source: miEAA, GO Annotations indirect mature

microRNAs (118):
hsa-let-7b-5p hsa-miR-1-3p hsa-miR-122-5p hsa-miR-1233-5p hsa-miR-125b-5p hsa-miR-1293 hsa-miR-149-5p hsa-miR-1537-5p hsa-miR-17-3p hsa-miR-185-3p hsa-miR-1908-5p hsa-miR-194-3p hsa-miR-203a-3p hsa-miR-210-3p hsa-miR-218-5p hsa-miR-221-5p hsa-miR-224-5p hsa-miR-24-3p hsa-miR-26b-5p hsa-miR-29a-3p hsa-miR-29b-3p hsa-miR-29c-3p hsa-miR-30a-5p hsa-miR-30b-5p hsa-miR-3150b-3p
hsa-miR-3173-3p hsa-miR-3184-5p hsa-miR-342-3p hsa-miR-34a-5p hsa-miR-34c-5p hsa-miR-362-3p hsa-miR-3621 hsa-miR-3622b-5p hsa-miR-363-5p hsa-miR-3689d hsa-miR-375-3p hsa-miR-3973 hsa-miR-423-5p hsa-miR-4300 hsa-miR-4418 hsa-miR-4483 hsa-miR-4492 hsa-miR-4498 hsa-miR-4508 hsa-miR-4511 hsa-miR-455-3p hsa-miR-4695-5p hsa-miR-4718 hsa-miR-4720-5p hsa-miR-4723-5p
hsa-miR-4779 hsa-miR-4781-5p hsa-miR-4784 hsa-miR-4799-3p hsa-miR-484 hsa-miR-4999-5p hsa-miR-5001-5p hsa-miR-5008-5p hsa-miR-509-3-5p hsa-miR-509-5p hsa-miR-548a-5p hsa-miR-548ab hsa-miR-548ad-5p hsa-miR-548ae-5p hsa-miR-548ak hsa-miR-548am-5p hsa-miR-548ap-5p hsa-miR-548aq-5p hsa-miR-548ar-5p hsa-miR-548as-5p hsa-miR-548au-5p hsa-miR-548ay-5p hsa-miR-548b-3p hsa-miR-548b-5p hsa-miR-548bb-5p
hsa-miR-548c-5p hsa-miR-548d-5p hsa-miR-548h-5p hsa-miR-548i hsa-miR-548j-5p hsa-miR-548o-5p hsa-miR-548w hsa-miR-548y hsa-miR-5588-5p hsa-miR-559 hsa-miR-5591-5p hsa-miR-5698 hsa-miR-583 hsa-miR-6090 hsa-miR-6134 hsa-miR-663a hsa-miR-6726-5p hsa-miR-6745 hsa-miR-6748-5p hsa-miR-6756-5p hsa-miR-6766-5p hsa-miR-6778-5p hsa-miR-6787-5p hsa-miR-6802-5p hsa-miR-6815-5p
hsa-miR-6825-5p hsa-miR-6827-5p hsa-miR-6851-5p hsa-miR-6865-5p hsa-miR-6870-5p hsa-miR-6880-5p hsa-miR-6891-5p hsa-miR-7106-5p hsa-miR-7111-5p hsa-miR-744-5p hsa-miR-762 hsa-miR-765 hsa-miR-767-5p hsa-miR-7847-3p hsa-miR-7854-3p hsa-miR-8073 hsa-miR-9-5p hsa-miR-920

microRNA set: platelet-derived growth factor receptor-beta signaling pathway (GO:0035791)
